regulation of vesicle fusion
Homo sapiens, Harmonizome dataset GO Biological Process Annotations 2023

Any process that modulates the frequency, rate or extent of vesicle fusion. (Gene Ontology, GO_0031338)

Link: http://amigo.geneontology.org/amigo/term/GO_0031338
Set type: biological process
Association: gene-biological process associations from curated gene annotations
Measurement: association by literature curation

Genes (9):
AKT2, ANXA1, ANXA2, C2CD5, CPLANE2, DOC2B, RAB3A, SPHK1, STXBP1
